familial febrile seizures 11
Xenopus laevis, Alliance of Genome Resources disease annotations

A familial febrile seizures that has material basis in homozygous mutation in the CPA6 gene on chromosome 8p13.2.

Identifier: DOID:0111308
Synonyms: familial febrile convulsions 11; FEB11
Parent terms: is a familial febrile seizures
Evidence codes: IEA electronic annotation

Associated genes (2):
- cpa6.L (carboxypeptidase A6 L homeolog): implicated via orthology, IEA based on CPA6 (Hsa)
- cpa6.S (carboxypeptidase A6 S homeolog): implicated via orthology, IEA based on CPA6 (Hsa)
